Organism: Homo sapiens
Source: miEAA, NPInter precursor

microRNAs (2):
hsa-mir-194-2 hsa-mir-216b

microRNA set: HDAC2
